Organism: Homo sapiens
Source: miEAA, miRWalk GO mature

microRNAs (18):
hsa-miR-100-5p hsa-miR-124-3p hsa-miR-1296-5p hsa-miR-1301-3p hsa-miR-181a-5p hsa-miR-183-5p hsa-miR-196a-5p hsa-miR-222-3p hsa-miR-24-3p hsa-miR-26b-5p hsa-miR-296-3p hsa-miR-30e-3p hsa-miR-335-5p hsa-miR-361-3p hsa-miR-361-5p hsa-miR-433-3p hsa-miR-769-3p hsa-miR-935

microRNA set: GO0070842 aggresome assembly
